daf-16 (Forkhead box protein O) (part 2 of 4)
Caenorhabditis elegans, GTRD 18.06

Method: at least one ChIP-seq meta-cluster of the factor in the promoter, -1000 to +100 bp from the transcription start site

Bound genes, continued:
C48C5.t3, C48D5.9, C48E7.1, C49A1.10, C49A9.1, C49A9.10, C49A9.3, C49A9.4, C49A9.5, C49A9.6, C49C3.10, C49C3.15, C49C3.21, C49C3.3, C49C3.9, C49C8.2, C49F5.11, C49F5.12, C49F5.6, C49F5.9, C49F5.t1, C49F8.1, C49F8.10, C49F8.11, C49F8.12,
C49F8.13, C49F8.5, C49F8.6, C49F8.8, C49F8.9, C49G7.7, C49H3.14, C49H3.3, C50B6.3, C50B6.7, C50B6.9, C50B8.4, C50B8.5, C50B8.6, C50B8.7, C50E3.5, C50F2.1, C50F2.4, C50F4.1, C50F4.4, C50F4.6, C50H2.13, C51E3.10, C51E3.12, C51E3.8,
C51E3.9, C51F7.3, C51F7.4, C52B11.5, C52B11.7, C52B9.14, C52B9.15, C52B9.16, C52B9.4, C52E12.9, C52E12.t1, C52E2.2, C52E2.4, C52E2.5, C52E4.14, C52E4.7, C52E4.8, C52G5.12, C52G5.9, C52G5.t1, C53A5.18, C53B4.3, C53B7.3, C53B7.8, C53C11.2,
C53C7.6, C53C7.t1, C53C7.t2, C53C7.t3, C53D5.1, C53D5.5, C53D6.19, C53D6.20, C53D6.21, C53D6.6, C53H9.2, C53H9.3, C54A12.5, C54C6.11, C54C6.7, C54C6.9, C54D1.8, C54D10.10, C54D10.13, C54D2.14, C54E10.6, C54E4.10, C54E4.4, C54F6.19, C54F6.5,
C54G10.1, C54G4.16, C54G4.7, C54G7.16, C54H2.10, C55A1.6, C55A1.7, C55A6.1, C55A6.10, C55A6.11, C55A6.12, C55A6.21, C55A6.3, C55A6.7, C55B6.1, C55B6.6, C55C3.72, C56A3.4, C56A3.5, C56C10.15, C56E10.3, C56E10.6, C56E6.11, C56E6.2, C56G2.18,
C56G7.4, C56G7.t1, cal-1, cal-5, calf-1, calu-1, camt-1, cank-26, cap-1, cap-2, capg-1, cars-1, cas-1, cash-1, casy-1, catp-2, catp-6, catp-7, catp-8, cav-2, cbl-1, cblc-1, cbp-1, cbp-2, cbp-3,
cbpl-1, cbs-1, CC8.2, ccar-1, ccb-1, ccch-1, ccch-3, ccd-5, ccdc-12, ccdc-47, ccf-1, ccg-1, ccm-2, ccm-3, ccnk-1, ccr-4, cct-1, cct-2, cct-5, cct-6, cct-7, cct-8, ccz-1, CD4.11, CD4.17,
CD4.19, cdap-2, cdc-14, cdc-48.1, cdc-48.2, cdc-6, cdc-7, cdd-1, cdf-1, cdf-2, cdgs-1, cdk-11.1, cdk-11.2, cdk-4, cdk-5, cdk-7, cdk-8, cdk-9, cdkr-3, cdl-1, cdo-1, cdr-2, cdr-4, cdr-6, cdt-1,
cebp-1, cec-5, ced-11, ced-12, ced-5, ced-6, ced-7, ced-9, cee-1, ceeh-1, ceh-18, ceh-19, ceh-2, ceh-20, ceh-37, ceh-38, ceh-39, ceh-43, ceh-60, ceh-76, ceh-79, ceh-99, cel-1, cepr-104.1, cepr-104.2,
cept-1, cept-2, cerk-1, cert-1, ces-2, cest-1.2, cest-10, cest-13, cest-15, cest-17, cest-2.1, cest-2.2, cest-24, cest-25, cest-26, cest-27, cest-3, cest-33, cest-34, cest-35.1, cest-4, cest-5.1, cest-5.2, cest-8, cest-9.1,
cest-9.2, cex-2, cey-1, cfim-1, cfim-2, cgh-1, cgp-1, cgr-1, cgt-2, cgt-3, chaf-1, chaf-2, chat-1, chc-1, chca-1, chch-3, chd-3, chd-7, che-10, chil-23, chil-24, chil-28, chin-1, chk-1, chmp-7,
chn-1, chpf-1, chs-1, chst-1, cht-4, chtb-3, chtl-1, chup-1, ciao-2B, cic-1, cids-2, cima-1, cisd-1, citk-1, citk-2, cka-1, ckb-4, ckc-1, cki-2, ckk-1, cku-80, cky-1, clc-1, clc-13, clc-14,
clc-2, clc-23, clc-24, clc-26, clc-27, clc-6, cld-1, clec-107, clec-115, clec-126, clec-140, clec-150, clec-165, clec-169, clec-170, clec-172, clec-186, clec-187, clec-205, clec-214, clec-221, clec-23, clec-241, clec-265, clec-41,
clec-42, clec-43, clec-48, clec-49, clec-50, clec-51, clec-53, clec-54, clec-57, clec-6, clec-60, clec-61, clec-62, clec-63, clec-65, clec-67, clec-72, clec-75, clec-76, clec-78, clec-8, clec-85, clec-86, clh-2, clh-5,
clhm-1, clic-1, clik-1, clip-1, cln-3.3, clp-4, clp-7, clpp-1, cls-2, cls-3, clsp-1, clu-1, clx-1, cmd-1, cmk-1, cmtr-1, cmtr-2, cnb-1, cnc-11, cnk-1, cnnm-2, cnp-3, cnt-1, cnx-1, coa-3,
coa-4, coel-1, cof-2, cogc-2, cogc-4, col-10, col-103, col-117, col-147, col-150, col-151, col-160, col-166, col-167, col-181, col-185, col-2, col-3, col-38, col-39, col-42, col-55, col-62, col-63, col-71,
col-72, col-74, col-8, col-91, col-94, col-98, comt-2, comt-5, copa-1, copz-1, coq-1, coq-3, coq-5, cor-1, cosa-1, cox-14, cox-15, cox-4, cox-5A, cox-5B, cox-6A, cox-6B, cox-6C, cpd-1, cpd-2,
cpf-1, cpf-2, cpg-1, cpg-4, cpg-8, cpi-1, cpi-2, cpin-1, cpl-1, cpn-3, cpn-4, cpna-1, cpna-2, cpna-5, cpr-1, cpr-3, cpr-4, cpr-6, cpr-9, cpsf-1, cpsf-2, cpsf-4, cpt-1, cpt-2, cpt-4,
cpz-1, cpz-2, crb-3, crh-1, crh-2, cri-1, cri-2, crim-1, crld-1, crml-1, crn-4, crn-7, crp-1, crt-1, csa-1, csb-1, csc-1, csn-1, csn-5, csnk-1, csq-1, csr-1, cTel17.1, cTel17.2, cTel29B.1,
cTel55X.1, ctf-4, ctg-1, cth-1, ctl-3, ctnb-1, ctns-1, ctr-9, cts-1, ctsa-1.1, ctsa-3.1, ctsa-4.2, cua-1, cul-1, cul-3, cul-4, cul-5, cup-14, cup-15, cup-16, cup-2, cup-4, cup-5, cutl-15, cutl-23,
cwf-19L1, cwf-19L2, cwn-1, cyb-1, cyc-1, cyc-2.1, cyd-1, cye-1, cyk-4, cyl-1, cyld-1, cyn-1, cyn-10, cyn-3, cyn-4, cyn-5, cyn-7, cyn-8, cyp-13A11, cyp-13A12, cyp-13A2, cyp-13A4, cyp-13A5, cyp-13A6, cyp-13A7,
cyp-13A8, cyp-13A9, cyp-13B1, cyp-14A2, cyp-14A4, cyp-14A5, cyp-25A1, cyp-25A2, cyp-25A3, cyp-29A2, cyp-29A4, cyp-32A1, cyp-32B1, cyp-33A1, cyp-33C2, cyp-33C4, cyp-33C5, cyp-33C6, cyp-33C7, cyp-33C8, cyp-33C9, cyp-33E1, cyp-33E2, cyp-33E3, cyp-34A2,
cyp-34A6, cyp-34A8, cyp-34A9, cyp-35A2, cyp-35A5, cyp-35B1, cyp-35C1, cyp-37B1, cyp-43A1, cyp-44A1, cysl-1, cysl-2, cysl-3, cytb-5.1, czw-1, D1005.10, D1005.4, D1007.15, D1007.20, D1007.22, D1009.7, D1009.t1, D1009.t2, D1014.4, D1022.4,
D1037.1, D1046.10, D1046.11, D1046.12, D1046.14, D1046.16, D1046.2, D1046.6, D1046.t1, D1053.2, D1053.3, D1053.5, D1054.1, D1054.18, D1054.23, D1054.5, D1073.2, D1073.3, D1081.15, D1086.1, D1086.12, D1086.2, D1086.3, D1086.9, D2005.3,
D2005.4, D2007.1, D2013.11, D2021.4, D2021.5, D2021.6, D2023.1, D2023.12, D2023.6, D2024.15, D2024.4, D2030.12, D2030.2, D2063.1, D2092.13, D2092.4, D2096.14, D2096.5, D2096.7, daao-1, dab-1, dach-1, dad-1, daf-1, daf-10,
daf-14, daf-15, daf-16, daf-19, daf-2, daf-22, daf-3, daf-31, daf-5, daf-8, daf-9, dagl-2, dao-3, dao-4, dao-5, dao-6, dap-1, dars-1, dbd-17, dbn-1, dbt-1, DC2.5, dcaf-1, dcaf-13, dcap-1,
dcn-1, dcp-66, dct-1, dct-11, dct-16, dct-18, dct-6, dct-8, ddb-1, ddo-2, ddp-1, ddx-15, ddx-17, ddx-19, ddx-23, ddx-46, deb-1, dec-7, decr-1.1, decr-1.2, del-5, denn-4, dgat-2, dgk-2, dgn-1,
DH11.2, dhc-1, dhc-3, dhgd-1, dhhc-1, dhhc-10, dhhc-14, dhhc-4, dhhc-7, dhhc-9, dhod-1, dhp-2, dhrs-4, dhs-11, dhs-12, dhs-13, dhs-14, dhs-19, dhs-2, dhs-20, dhs-21, dhs-22, dhs-23, dhs-25, dhs-26,
dhs-27, dhs-28, dhs-3, dhs-30, dhs-6, dhs-7, dhs-8, dhs-9, dhsl-4, dib-1, did-2, dif-1, dim-1, din-1, dip-2, dis-3, disl-2, div-1, djr-1.2, dkc-1, DL2.1, DL2.2, dlat-1, dlat-2, dlc-1,
dlc-3, dld-1, dlg-1, dlgr-1, dlhd-1, dli-1, dlk-1, dlst-1, dmd-6, dmd-7, dna-2, dnbp-1, dnc-1, dnc-2, dnc-3, dnj-1, dnj-11, dnj-12, dnj-13, dnj-14, dnj-16, dnj-19, dnj-20, dnj-22, dnj-24,
dnj-25, dnj-28, dnj-29, dnj-5, dnj-7, dnj-9, dnpp-1, dnsn-1, dock-11, dod-19, dod-21, dod-3, dod-6, dog-1, dos-3, dot-1.1, dpf-3, dpff-1, dph-3, dpl-1, dpm-3, dpsm-1, dpy-10, dpy-11, dpy-20,
dpy-22, dpy-23, dpy-26, dpy-27, dpy-30, dpy-9, dpyd-1, drap-1, drd-1, drh-1, drh-2, drh-3, drp-1, drr-1, drr-2, dsc-4, dsh-1, dsh-2, duox-2, dur-1, dus-2, duxl-1, dvc-1, dve-1, dxbp-1,
DY3.8, DY3.9, dyc-1, dyci-1, dyf-19, dyf-2, dyf-6, dyn-1, E01A2.9, E01G4.3, E01G6.11, E01G6.5, E01H11.6, E01H11.t1, E02C12.12, E02C12.15, E02C12.8, E02D9.1, E02H1.1, E02H9.2, E02H9.4, E03E2.2, E03E2.t1, E03E2.t2, E03E2.t3,
E03H12.5, E03H4.8, E03H4.9, E04F6.17, E04F6.6, ears-2, eas-1, eat-16, eat-17, eat-6, ebp-2, ech-1.1, ech-1.2, ech-2, ech-3, ech-4, ech-6, ech-8, ech-9, ecps-1, ect-2, edc-4, eea-1, EEED8.2, eef-1A.1,
eef-1A.2, eef-1B.1, eef-1B.2, eef-1G, eef-2, eel-1, eelo-1, eelo-2, efa-6, efhc-1, efhd-1, efk-1, efl-1, efl-3, egal-1, EGAP1.1, EGAP1.4, EGAP9.3, EGAP9.4, egg-5, egl-13, egl-18, egl-3, egl-30, egl-4,
egl-44, egl-45, egl-9, ego-2, egrh-2, ehs-1, eif-1, eif-1.A, eif-2Balpha, eif-2Bdelta, eif-2beta, eif-2Bgamma, eif-2gamma, eif-3.B, eif-3.C, eif-3.D, eif-3.E, eif-3.G, eif-3.I, eif-3.J, eif-4A3, ekl-1, ekl-4, ekl-5, ekl-6,
ekl-7, elb-1, elmd-1, elo-1, elo-2, elo-5, elo-6, elo-9, elof-1, elp-1, elt-2, elt-3, elt-4, emb-1, emb-5, emb-8, emr-1, emre-1, endu-1, endu-2, enee-1, enol-1, enpl-1, enri-1, ensa-1,
ent-2, ent-4, ent-6, ent-7, enu-3.2, eor-1, eor-2, epc-1, epg-4, epg-5, epg-6, epg-7, epg-8, epg-9, epic-1, epic-2, epn-1, eps-8, ept-1, erd-2.2, erfa-1, erfa-3, ergi-2, ergi-3, erh-1,
erm-1, ero-1, erp-44.1, ess-2, etfa-1, etfb-1, ethe-1, etr-1, ets-10, ets-4, eva-1, evl-14, exc-13, exc-15, exoc-7, exoc-8, exos-2, exos-3, exos-4.1, exos-8, F01D4.5, F01D5.1, F01D5.12, F01D5.14, F01F1.11,
F01F1.3, F01G10.4, F01G12.11, F01G12.12, F01G12.14, F01G12.15, F01G12.17, F01G12.9, F01G12.t1, F01G4.4, F01G4.6, F02A9.8, F02A9.9, F02C12.1, F02C12.10, F02C12.3, F02C12.9, F02D10.11, F02D10.12, F02D10.13, F02D10.14, F02D10.15, F02D10.t2, F02D10.t3, F02E11.t1,
F02E8.11, F02E8.12, F02E8.4, F02E8.8, F02E9.5, F02E9.7, F02G3.2, F02G3.4, F02H6.72, F02H6.t1, F07A11.13, F07A11.15, F07A11.4, F07A11.5, F07A11.9, F07C3.14, F07C3.9, F07C6.2, F07C6.4, F07E5.5, F07F6.8, F07H5.13, F07H5.3, F07H5.5, F08A7.1,
F08B12.4, F08B12.7, F08B6.6, F08B6.7, F08C6.10, F08C6.11, F08C6.17, F08C6.5, F08C6.9, F08F1.15, F08F1.19, F08F1.3, F08F1.t2, F08F3.12, F08F3.4, F08F3.8, F08F8.10, F08G12.3, F08G12.5, F08G2.10, F08G2.11, F08G2.12, F08G2.13, F08G2.17, F08G2.4,
F08G2.5, F08G5.15, F08G5.18, F08G5.21, F08G5.t2, F08G5.t3, F08H9.10, F08H9.11, F08H9.14, F09A5.10, F09A5.11, F09A5.3, F09B12.3, F09B12.8, F09B9.7, F09B9.8, F09C12.2, F09C8.1, F09C8.2, F09C8.4, F09C8.5, F09E10.10, F09E10.13, F09E10.14, F09E5.22,
F09E5.23, F09E5.3, F09E5.9, F09F3.8, F09F7.5, F09F7.6, F09G2.14, F09G2.2, F09G8.7, F10A3.17, F10C1.15, F10C1.16, F10C1.17, F10C1.t1, F10C1.t2, F10C2.11, F10C2.12, F10C2.3, F10D11.2, F10D2.10, F10D2.13, F10D2.15, F10D2.8, F10D7.5, F10D7.9,
F10E7.12, F10E7.3, F10E7.5, F10E9.12, F10E9.13, F10E9.15, F10E9.3, F10E9.4, F10E9.5, F10E9.7, F10F2.10, F10F2.12, F10G7.10, F10G7.5, F10G7.9, F11A1.11, F11A1.13, F11A1.14, F11A1.t1, F11A1.t2, F11A10.5, F11A10.6, F11A10.9, F11A6.15, F11A6.3,
F11C1.1, F11C1.4, F11C1.7, F11C1.9, F11C3.1, F11D11.3, F11D11.4, F11D5.1, F11E6.21, F11G11.5, F11H8.6, F11H8.8, F11H8.9, F11H8.t1, F12A10.1, F12D9.18, F12D9.4, F12D9.5, F12D9.7, F12D9.t1, F12D9.t2, F12D9.t3, F12D9.t4, F12D9.t6, F12F6.11,
F12F6.13, F12F6.14, F12F6.15, F12F6.16, F12F6.17, F13A7.11, F13A7.12, F13A7.14, F13B12.1, F13B12.13, F13B12.15, F13B12.2, F13B12.3, F13C5.1, F13C5.2, F13D11.12, F13D11.13, F13D11.14, F13D11.15, F13D11.19, F13D11.3, F13D11.4, F13D11.8, F13D11.9, F13D12.10,
F13E6.1, F13E6.10, F13E6.8, F13E9.11, F13G11.t1, F13G3.10, F13G3.6, F13G3.7, F13H10.10, F13H10.11, F13H10.6, F13H10.8, F13H6.10, F13H6.11, F13H6.13, F13H6.15, F13H6.18, F13H6.7, F13H6.9, F13H8.1, F13H8.11, F14B4.t1, F14B6.6, F14B6.t1, F14B6.t2,
F14B8.13, F14B8.5, F14B8.6, F14B8.t1, F14D12.10, F14D12.11, F14E5.2, F14F3.5, F14F7.6, F14F7.t1, F14F9.8, F14H3.12, F15A2.13, F15A8.11, F15A8.12, F15A8.17, F15A8.19, F15A8.t1, F15A8.t2, F15B9.14, F15B9.t1, F15C11.4, F15D3.t1, F15E6.3, F15G9.5,
F15G9.8, F15G9.t1, F15G9.t2, F16A11.13, F16A11.5, F16A11.7, F16A11.9, F16B12.4, F16B12.6, F16B4.2, F16C3.2, F16C3.3, F16F9.1, F16F9.13, F16F9.19, F16G10.6, F17A2.t1, F17A9.4, F17B5.1, F17C11.11, F17C11.12, F17C11.13, F17C11.15, F17C11.16, F17C11.24,
F17C11.4, F17C11.6, F17C8.10, F17C8.12, F17C8.3, F17C8.8, F17E5.2, F17E5.4, F17E5.5, F17H10.1, F17H10.2, F17H10.8, F17H10.t1, F18A1.10, F18A11.10, F18A11.11, F18A11.8, F18C5.10, F18C5.13, F18C5.14, F18C5.t1, F18E3.11, F18E3.13, F18G5.6, F18H3.1,
F18H3.4, F18H3.7, F19B10.1, F19B2.5, F19B6.1, F19B6.10, F19B6.6, F19B6.7, F19C6.11, F19C6.2, F19C6.4, F19C6.5, F19C6.9, F19D8.9, F19F10.11, F19G12.14, F19G12.4, F19G12.8, F19H6.t1, F19H8.6, F19H8.t1, F20D1.13, F20D1.15, F20D1.3, F20D12.12,
F20D6.10, F20D6.5, F20G2.2, F20H11.4, F21A3.10, F21A3.11, F21A3.3, F21A3.9, F21A3.t2, F21A9.2, F21C10.10, F21C10.11, F21C10.3, F21C10.7, F21C3.t1, F21D12.3, F21D5.3, F21D5.4, F21D5.7, F21F3.6, F21F3.7, F21F8.6, F21G4.1, F22A3.11, F22A3.13,
F22A3.15, F22A3.17, F22A3.9, F22B3.16, F22B5.12, F22B7.16, F22B7.9, F22B7.t1, F22B7.t2, F22B7.t4, F22B8.7, F22D3.4, F22D3.5, F22D3.7, F22D3.8, F22D6.14, F22E10.10, F22E10.6, F22E10.7, F22E12.10, F22E12.9, F22E5.17, F22F1.3, F22F1.5, F22F1.7,
F22F1.8, F22F1.9, F22F1.t5, F22F1.t6, F22F1.t7, F22F1.t9, F22F7.7, F22G12.4, F22G12.8, F22G12.t1, F22H10.2, F22H10.3, F23C11.2, F23D12.11, F23D12.7, F23D12.t1, F23D12.t2, F23F1.4, F23F1.5, F23F12.13, F23G4.t1, F23H11.2, F23H11.4, F23H11.5, F25B3.5,
F25B4.15, F25B4.16, F25B4.3, F25B4.4, F25B4.7, F25B4.8, F25B5.3, F25B5.6, F25C8.1, F25D1.11, F25D1.5, F25D7.11, F25D7.6, F25D7.8, F25D7.9, F25E2.3, F25E5.1, F25E5.8, F25F1.3, F25F2.1, F25F6.2, F25F6.3, F25F6.4, F25F6.t1, F25F6.t2,
F25G6.9, F25H2.12, F25H2.15, F25H2.16, F25H5.9, F25H9.7, F26A1.1, F26A3.4, F26C11.1, F26D10.23, F26D11.12, F26D11.13, F26D11.16, F26D12.99, F26E4.14, F26E4.16, F26E4.17, F26E4.2, F26E4.7, F26F12.11, F26F12.15, F26F12.16, F26F12.17, F26F12.19, F26F12.3,
F26F2.7, F26F4.14, F26F4.9, F26G1.1, F26G1.11, F26G1.3, F26H11.4, F27B10.2, F27C1.16, F27C1.17, F27C1.2, F27C1.4, F27D4.11, F27D4.4, F27D4.6, F27D4.7, F27D4.9, F27D9.11, F27D9.13, F27D9.9, F27E11.6, F27E11.t1, F27E5.9, F28A12.5, F28A12.6,
F28A12.7, F28A12.9, F28B1.10, F28B1.13, F28B4.4, F28B4.8, F28C1.1, F28C1.3, F28C10.3, F28C6.11, F28D1.13, F28D9.6, F28E10.1, F28E10.11, F28F5.11, F28F5.4, F28F5.6, F28F8.11, F28F8.12, F28F8.t2, F28F8.t3, F28F8.t4, F28F9.11, F28F9.15, F28H6.6,
F28H6.7, F28H6.8, F28H6.9, F28H6.t1, F28H6.t2, F28H6.t3, F28H6.t5, F28H6.t6, F29B9.11, F29C4.12, F29C4.9, F29C4.t1, F29D10.6, F29D10.7, F29D11.3, F29F11.12, F29F11.13, F29F11.14, F29F11.15, F29F11.21, F29F11.7, F29F11.8, F29F11.9, F29G6.4, F29G9.10,
F29G9.12, F29G9.9, F30A10.16, F30A10.3, F30A10.9, F30F8.1, F30F8.5, F30H5.4, F31A3.3, F31A3.5, F31A3.6, F31A3.7, F31B12.3, F31B12.6, F31B12.t1, F31D4.10, F31D4.11, F31D4.2, F31D4.5, F31E3.10, F31E3.9, F31E8.10, F31E8.12, F31E8.14, F31E8.15,
F31E8.16, F31E8.18, F31E8.19, F31E8.20, F31E8.21, F31E8.4, F31E8.8, F31E8.9, F31E9.3, F31F4.1, F31F6.13, F31F6.16, F31F6.9, F31F7.1, F31F7.5, F31F7.6, F31F7.7, F32A11.1, F32A5.4, F32A5.8, F32A6.12, F32A6.t1, F32B4.t1, F32B5.12, F32B5.17,
F32B5.6, F32B5.7, F32B5.9, F32B6.14, F32D8.12, F32D8.13, F32D8.14, F32D8.3, F32D8.5, F32E10.10, F32F2.2, F32F2.3, F32G8.10, F32G8.11, F32H2.10, F32H2.13, F32H5.1, F32H5.3, F33A8.11, F33C8.4, F33C8.6, F33C8.7, F33C8.8, F33C8.9, F33D11.15,
F33D11.t2, F33G12.6, F33G12.9, F33G12.t1, F33H12.7, F33H2.2, F33H2.3, F33H2.6, F34H10.6, F34H10.7, F34H10.8, F35A5.1, F35A5.10, F35A5.8, F35A5.t1, F35B12.10, F35B12.13, F35B3.8, F35B3.9, F35C11.4, F35C12.3, F35C5.1, F35C8.10, F35C8.5, F35D11.4,
F35E12.13, F35E12.4, F35E12.6, F35E12.9, F35E8.1, F35E8.2, F35F10.1, F35F10.4, F35F11.4, F35G12.7, F35G2.12, F35G2.16, F35G2.20, F35G2.3, F35G2.9, F35H8.10, F35H8.t1, F36A2.7, F36A2.9, F36D4.10, F36D4.11, F36D4.4, F36D4.5, F36D4.t2, F36F2.1,
F36F2.2, F36F2.8, F36G9.13, F36G9.4, F36H1.13, F36H1.14, F36H12.14, F36H12.66, F36H9.5, F37A8.1, F37A8.7, F37B12.11, F37C12.10, F37C4.4, F37C4.5, F37C4.6, F37C4.8, F37F2.2, F37F2.4, F37H8.5, F38A1.11, F38A1.17, F38A1.8, F38A5.2, F38A6.7,
F38B6.15, F38B6.18, F38B6.3, F38B6.4, F38B7.15, F38B7.16, F38B7.2, F38B7.3, F38E1.6, F38E11.10, F38E11.14, F38E11.24, F38E11.9, F38E9.8, F38G1.5, F38G1.t1, F38G1.t2, F38H4.15, F38H4.16, F39B1.5, F39B1.t1, F39B2.14, F39B2.3, F39B2.5, F39C12.1,
F39C12.6, F39D8.3, F39E9.10, F39G3.3, F39H11.1, F39H2.3, F40A3.2, F40A3.3, F40A3.6, F40A3.7, F40B5.2, F40B5.6, F40B5.7, F40D4.12, F40D4.16, F40E10.14, F40E3.5, F40E3.8, F40E3.9, F40F11.3, F40F11.5, F40F11.6, F40F12.9, F40F4.7, F40F8.11,
F40F8.5, F40F9.14, F40F9.15, F40G9.5, F40H3.1, F40H3.16, F40H3.9, F41A4.3, F41A4.t1, F41B4.1, F41B4.3, F41C3.1, F41C3.8, F41C6.11, F41C6.13, F41C6.7, F41D9.12, F41D9.15, F41D9.6, F41D9.9, F41D9.t1, F41D9.t2, F41D9.t3, F41D9.t4, F41E6.15,
F41E6.5, F41E7.20, F41G3.18, F41G4.10, F41G4.11, F41H10.3, F41H10.36, F41H10.4, F42A10.11, F42A10.12, F42A10.5, F42A10.7, F42A10.t1, F42A10.t2, F42A9.11, F42A9.17, F42A9.18, F42C5.14, F42C5.16, F42C5.4, F42D1.13, F42D1.4, F42D1.5, F42D1.7, F42D1.8,
F42D1.t1, F42E11.6, F42F12.14, F42F12.t1, F42G10.1, F42G10.4, F42G10.t1, F42G2.10, F42G2.5, F42G2.7, F42G2.9, F42G2.t1, F42G4.5, F42G8.16, F42G9.10, F42H10.13, F42H10.2, F42H10.3, F42H10.6, F42H10.9, F43A11.8, F43B10.1, F43B10.4, F43B10.5, F43C11.14,
F43C11.6, F43C11.7, F43C11.8, F43C9.7, F43C9.9, F43C9.t1, F43D2.11, F43D2.12, F43D2.13, F43D2.7, F43D2.8, F43D9.8, F43E12.1, F43E12.4, F43E12.6, F43E12.t1, F43E2.1, F43G6.14, F43G6.8, F43G9.4, F44A2.10, F44A2.12, F44A2.3, F44A2.5, F44A2.9,
F44A2.t1, F44A6.4, F44A6.5, F44A6.8, F44B9.11, F44B9.2, F44B9.5, F44B9.8, F44D12.17, F44E2.3, F44E2.7, F44E5.14, F44E5.4, F44E5.5, F44E7.13, F44E7.17, F44E7.4, F44E7.5, F44E7.9, F44E8.43, F44E8.44, F44F4.3, F45B8.9, F45D3.11, F45D3.12,
F45D3.14, F45D3.15, F45D3.3, F45D3.4, F45D3.7, F45E1.13, F45E1.4, F45E1.5, F45E1.9, F45E4.6, F45F2.10, F45G2.12, F45G2.t1, F45H7.t1, F46A8.1, F46A9.10, F46B6.15, F46B6.17, F46B6.9, F46C3.6, F46C5.1, F46C5.10, F46C5.6, F46C8.16, F46C8.17,
F46E10.13, F46E10.14, F46E10.15, F46E10.3, F46F2.10, F46F2.11, F46F2.12, F46F2.t1, F46F3.10, F46F3.14, F46F3.15, F46F3.16, F46F3.18, F46F3.20, F46F3.21, F46F3.23, F46F3.6, F46F5.15, F46F6.5, F46G10.4, F46G11.11, F46G11.14, F46G11.19, F46G11.t1, F46G11.t2,
F46H5.2, F46H5.3, F46H5.4, F46H5.7, F46H5.9, F46H6.11, F46H6.12, F46H6.5, F46H6.7, F46H6.8, F47B10.10, F47B10.11, F47B10.12, F47B10.8, F47B10.9, F47B3.9, F47B7.10, F47B7.11, F47B7.12, F47B7.2, F47B8.17, F47B8.2, F47B8.3, F47B8.4, F47C8.4,
F47C8.7, F47C8.8, F47D12.9, F47E1.13, F47E1.16, F47E1.2, F47E1.8, F47E1.t1, F47G3.1, F47G3.4, F47G3.8, F47G4.9, F47G6.t1, F47G9.4, F47H4.2, F48A11.4, F48A9.2, F48A9.4, F48A9.5, F48A9.6, F48B9.10, F48C1.12, F48C1.3, F48C1.6, F48C11.5,
F48C11.6, F48C5.7, F48C5.8, F48D6.5, F48D6.6, F48E3.11, F48E8.2, F48E8.4, F48E8.8, F48F7.5, F48F7.6, F48G7.10, F48G7.13, F48G7.4, F48G7.5, F49B2.8, F49C12.7, F49C12.9, F49C5.11, F49C5.14, F49C5.15, F49C5.t2, F49C5.t3, F49C5.t4, F49D11.13,
F49D11.t1, F49D11.t2, F49E10.12, F49E2.2, F49E2.5, F49E2.8, F49E2.t1, F49E7.3, F49E7.4, F49E7.5, F49E7.t3, F49E8.6, F49H12.11, F49H12.8, F49H6.16, F52B10.11, F52B10.13, F52B10.14, F52B10.15, F52B10.16, F52B10.19, F52B10.3, F52B10.6, F52B11.5, F52B5.10,
F52B5.7, F52B5.9, F52C12.2, F52C9.10, F52C9.t1, F52D1.2, F52D10.12, F52D10.7, F52E1.12, F52E1.14, F52E1.15, F52E1.16, F52E1.2, F52E1.5, F52E10.7, F52E10.8, F52E10.t5, F52E4.5, F52G3.1, F52H2.1, F52H2.11, F52H2.12, F52H2.14, F52H2.3, F52H2.9,
F52H2.t1, F52H2.t2, F52H3.6, F53A2.9, F53A9.1, F53A9.11, F53A9.8, F53A9.9, F53B1.2, F53B2.8, F53B3.10, F53B3.12, F53B3.6, F53C11.4, F53C11.5, F53C3.1, F53C3.6, F53E10.1, F53E4.1, F53F10.7, F53F4.12, F53F4.4, F53F8.10, F53F8.5, F53F8.t1,
F53G12.12, F53G12.16, F53H1.4, F53H2.1, F53H2.3, F53H4.4, F53H8.3, F54A3.10, F54A3.6, F54B11.11, F54B11.14, F54B11.5, F54B8.4, F54C4.4, F54C8.6, F54C9.12, F54C9.14, F54C9.16, F54C9.17, F54C9.3, F54D1.17, F54D10.5, F54D12.16, F54D5.18, F54D5.22,
F54D5.23, F54D5.3, F54D5.4, F54D5.7, F54D5.9, F54D8.7, F54E2.1, F54E4.11, F54E4.14, F54E4.17, F54E4.3, F54E4.5, F54E4.6, F54E7.10, F54E7.11, F54E7.6, F54F12.5, F54F2.13, F54F2.6, F54F3.2, F54F7.12, F54F7.13, F54F7.8, F54F7.t1, F54F7.t2,
F54G8.6, F54H12.9, F54H5.10, F54H5.11, F54H5.12, F54H5.3, F54H5.8, F55A11.1, F55A11.10, F55A11.11, F55A11.13, F55A12.13, F55A12.14, F55A3.7, F55A4.12, F55A4.4, F55A8.6, F55B11.4, F55B12.10, F55C10.8, F55C12.10, F55C12.18, F55C12.2, F55C12.6, F55C5.12,
F55C5.13, F55C5.14, F55C7.9, F55D12.1, F55D12.2, F55D12.9, F55E10.10, F55E10.9, F55F10.1, F55F3.6, F55F3.7, F55F3.8, F55F3.9, F55F3.t1, F55F3.t2, F55G11.8, F55G7.1, F55G7.6, F55G7.t1, F55G7.t2, F55H12.3, F55H12.7, F55H12.9, F55H2.5, F56A11.10,
F56A11.12, F56A11.9, F56A12.10, F56A12.8, F56A6.6, F56A6.7, F56A8.10, F56A8.3, F56A8.9, F56C11.3, F56C3.t1, F56C4.4, F56C9.10, F56C9.8, F56D1.10, F56D2.9, F56D5.2, F56D5.3, F56D5.6, F56D6.8, F56E3.8, F56F10.10, F56F10.2, F56F3.10, F56F3.11,
F56F3.t1, F56F4.10, F56F4.11, F56F4.t2, F56G4.6, F56H11.10, F56H11.11, F56H11.12, F56H11.2, F56H11.8, F56H11.9, F56H9.2, F56H9.7, F57A10.2, F57A8.1, F57B10.16, F57B10.17, F57B7.9, F57B9.1, F57B9.3, F57C12.2, F57C2.5, F57C7.12, F57C7.14, F57C7.7,
F57C7.8, F57F5.7, F57F5.t1, F57G12.1, F57G12.10, F57G12.11, F57G12.12, F57G12.13, F57G12.14, F57G12.15, F57G12.2, F57G12.5, F57G12.6, F57G12.8, F57G12.t2, F57G8.12, F57G8.13, F57G8.t3, F57G8.t4, F58A3.4, F58A3.6, F58A4.16, F58A6.1, F58A6.12, F58B3.6,
F58B4.5, F58D5.13, F58D5.5, F58D5.t1, F58E2.4, F58E2.8, F58E6.17, F58E6.8, F58F12.1, F58F12.5, F58F12.9, F58F6.10, F58F9.1, F58F9.3, F58F9.4, F58G1.11, F58G1.12, F58G1.2, F58H1.14, F58H1.16, F58H1.3, F58H1.6, F59A1.t2, F59A1.t8, F59A2.5,
F59A3.14, F59A3.7, F59A6.11, F59A7.8, F59B1.2, F59B1.6, F59B1.8, F59B10.4, F59B10.7, F59B10.9, F59C12.10, F59C12.11, F59C12.7, F59C12.9, F59C12.t1, F59C12.t2, F59C12.t3, F59C6.10, F59C6.15, F59C6.16, F59C6.18, F59C6.19, F59E11.5, F59E12.14, F59F3.10,
F59F4.3, F59F5.10, F59F5.3, F59F5.4, F59F5.9, F59G1.14, F59H5.5, faah-2, faah-3, fah-1, fahd-1, famh-136, famk-1, fan-1, far-1, far-2, far-3, far-5, farl-11, fars-1, fasn-1, fat-3, fat-4, fat-6, fath-1,
fau-1, fbf-2, fbl-1, fbp-1, fbxa-105, fbxa-11, fbxa-124, fbxa-128, fbxa-13, fbxa-134, fbxa-135, fbxa-137, fbxa-138, fbxa-145, fbxa-146, fbxa-150, fbxa-153, fbxa-156, fbxa-161, fbxa-162, fbxa-164, fbxa-175, fbxa-176, fbxa-18, fbxa-180,
fbxa-182, fbxa-187, fbxa-189, fbxa-190, fbxa-2, fbxa-219, fbxa-24, fbxa-26, fbxa-27, fbxa-29, fbxa-3, fbxa-31, fbxa-32, fbxa-33, fbxa-34, fbxa-35, fbxa-37, fbxa-4, fbxa-51, fbxa-54, fbxa-57, fbxa-59, fbxa-6, fbxa-60, fbxa-63,
fbxa-65, fbxa-67, fbxa-69, fbxa-70, fbxa-73, fbxa-76, fbxa-77, fbxa-79, fbxa-82, fbxa-85, fbxa-88, fbxa-89, fbxa-9, fbxa-90, fbxa-97, fbxa-98, fbxa-99, fbxb-58, fbxb-7, fbxb-72, fbxb-85, fbxc-19, fbxc-23, fbxc-29, fbxc-44,
fbxc-54, fbxc-58, fbxc-7, fbxl-1, fbxl-2, fbxl-3, fbxl-4, fbxo-11.2, fcd-2, fce-2, fcho-1, fdgt-1, fdgt-2, fdx-2, fem-1, fem-2, fib-1, fic-1, figl-1, fil-1, fil-2, fip-1, fip-4, fip-6, fipp-1,
fipr-17, fipr-21, fipr-22, fipr-23, fitm-2, fkb-1, fkb-2, fkb-3, fkb-4, fkb-5, fkb-6, fkb-7, fkh-7, fkh-9, flcn-1, fld-1, flh-2, fli-1, fln-2, flwr-1, fmo-1, fmo-2, fmo-5, fncm-1, fntb-1,
folt-1, folt-3, fox-1, frg-1, frl-1, frm-1, frm-10, frm-2, frm-4, frpr-5, fshr-1, ftn-1, ftt-2, fubl-1, fubl-2, fubl-3, fum-1, fust-1, fut-2, fzr-1, gad-1, gad-3, galt-1, gap-2, gap-3
